Organism: Homo sapiens
Source: Enrichr library BioPlex 2017
Set type: proteins that physically interact with the named protein or belong to its complex
Resource: http://bioplex.hms.harvard.edu/

Genes (40):
ATP2B2, CAND2, DENND6A, DIP2A, DIP2B, DNM3, DPH1, EFNB1, EIF2B2, EPHA5, EPHB2, EPHB3, EPHB4, FAM171A2, KIF14, LMBR1, MAP7D2, ME1, MTMR1, NUS1, PHLPP1, PI4K2B, PICK1, PIK3CA, PIK3CB,
PIK3R2, PKN3, PKP2, PLEKHG4, PLEKHH3, RADIL, RGS3, SBF1, SDC2, SDC3, TEX2, TIGD5, TSPAN3, TYK2, USO1

Gene list: EFNB2
